H4 histone acetyltransferase complex
Saccharomyces cerevisiae S288C, Gene Ontology annotations

A protein complex which is capable of H4 histone acetyltransferase activity.

Identifier: GO:1902562
Parent terms: is a histone acetyltransferase complex
Child terms with annotated genes: H4/H2A histone acetyltransferase complex (15); NSL complex (1); Hpa2 acetyltransferase complex (1)
Aspect: cellular component
Evidence codes: IEA electronic annotation

Genes annotated directly (1):
- EAF3 (Eaf3p): part of, IEA

Further genes annotated to more specific terms (16):
- ARP7 (Arp7p)
- ARP4 (Arp4p)
- EPL1 (Epl1p)
- SWD3 (Swd3p)
- YAF9 (YEATS domain-containing protein YAF9)
- ACT1 (actin)
- SAS2 (histone acetyltransferase)
- ESA1 (NuA4 histone acetyltransferase complex catalytic subunit ESA1)
- SWC4 (Swc4p)
- TRA1 (histone acetyltransferase TRA1)
- EAF7 (Eaf7p)
- EAF1 (Eaf1p)
- EAF5 (Eaf5p)
- EAF6 (Eaf6p)
- HPA2 (histone acetyltransferase)
- YNG2 (histone acetyltransferase YNG2)
